Organism: Mus musculus
Source: Enrichr library MGI Mammalian Phenotype 2017
Set type: genes associated with a phenotype

Genes (36):
Pygo2 Srebf2 Mip Cryge Hsf4 Gja8 Cpox Crygb Tdrd7 Bfsp2 Cryga Fgf10 Sipa1l3 Bmal1 Agps Bfsp1 Pxdn Myh9 Maf Lim2 Sparc Alkbh1 Cryab Cryaa Gje1
Bcar3 Nhs Pex7 Crygc Foxe3 Atf4 Crybb2 Crygd Bin3 Cryba1 Pax6

Set: MP:0002840 abnormal lens fiber morphology
